Organism: Sus scrofa
Source: Gene Ontology annotations
Aspect: biological process
Evidence codes: IBA biological aspect of ancestor; IEA electronic annotation; ISS sequence or structural similarity

Genes annotated directly (3):
- POLH (DNA polymerase eta): involved in, IBA; IEA
- MYC (MYC proto-oncogene, bHLH transcription factor): involved in, ISS
- TXN (thioredoxin): involved in, ISS

Genes annotated directly: involved in, IEA (7):
A0A287BQB1, A0A8D0NER3, CDC25A, HUS1, PLK3, RNF168, SMC1A

Further genes annotated to more specific terms (187):
ABRAXAS1, ACTR5, AEN, ALDH3A1, APP, AQP1, ATM, ATOH7, ATR, AURKB, BABAM1, BABAM2, BAK1, BARD1, BCL3, BHLHE40, BLM, BRAT1, BRCA1, BRCA2, BRCC3, BRSK1, CABP4, CABP5, CACNA1F,
CACNA2D4, CASP9, CAT, CCAR2, CCDC66, CCND1, CDKN1A, CDKN2D, CEP250, CHRD, CHRM1, CHRNB2, CLK2, CLOCK, COP1, COPS9, CPT1B, CRTC1, CRY1, CRY2, CUL4A, CUL4B, DCT, DCUN1D3, DDB2,
DEAF1, DSG1, DTL, EGR1, EIF2S1, ELANE, ERCC1, ERCC4, ERCC5, ERCC8, EYA1, EYA3, FANCD2, FBXL21, FBXL3, FIGNL1, FOXB1, GADD45A, GDF1, GNA11, GNAQ, GNAT1, GNAT3, GRM6, GUCA1B,
H2AC25, HOXA1, HSF1, HYAL1, HYAL2, ID2, IL12A, IL12B, INIP, INO80, INTS3, INTS7, KAT5, LIG4, LOC100518330, MAP2K7, MAP3K20, MAP3K4, MAPK13, MAPK14, MC1R, MDM2, MEN1, METTL3, MMP1,
MMP2, MMP3, MMP9, MTA1, N4BP1, NABP1, NABP2, NEDD4, NET1, NETO1, NHEJ1, NIPBL, NPM1, OPN1LW, OPN1SW, OPN5, PARP1, PAXIP1, PDE6B, PDE6C, PER1, PER2, PER3, PLN, PML,
POLD3, POLK, PPID, PPP1CB, PPP1CC, PRKAA1, RAD1, RAD51AP1, RAD9A, RAD9B, RBM4B, RBX1, RELA, RFWD3, RGR, RGS9BP, RHBDD1, RHNO1, RHO, RNF8, RP1, RPE65, RPL26, RRH, SCN11A,
SDE2, SFRP1, SFRP2, SIK1, SIRT6, SLC24A4, SMPD1, SPIDR, SPRTN, STK11, TAFA2, TICRR, TIMP1, TMEM109, TMEM161A, TNF, TOPBP1, TP53, TP53I13, TRIM32, TRPM1, TSPYL5, TULP1, UBE2A, UBE4B,
UIMC1, USP1, USP2, UVSSA, WRN, XPA, XPC, XRCC5, XRCC6, YAP1, ZBTB1, ZRANB3

GO term: response to radiation
Any process that results in a change in state or activity of a cell or an organism (in terms of movement, secretion, enzyme production, gene expression, etc.) as a result of an electromagnetic radiation stimulus. Electromagnetic radiation is a propagating wave in space with electric and magnetic components. These components oscillate at right angles to each other and to the direction of propagation.
Identifier: GO:0009314
Synonyms: response to electromagnetic radiation stimulus; response to radiation stimulus
Parent terms: is a response to abiotic stimulus
Child terms with annotated genes: response to light stimulus (137); response to ionizing radiation (67); cellular response to radiation (89)
